Organism: Homo sapiens
Source: Probes & Drugs

Targets (15):
- PKM (pyruvate kinase M1/2): biochemical pActivity 4.4
- TGR: biochemical pActivity 7.0
- RAD51 (RAD51 recombinase): biochemical pActivity 5.2
- ALDH1A1 (aldehyde dehydrogenase 1 family member A1): biochemical pActivity 6.35
- CACNA1B (calcium voltage-gated channel subunit alpha1 B): biochemical pActivity 5.3
- DDIT3 (DNA damage inducible transcript 3): biochemical pActivity 5.57
- LMNA (lamin A/C): biochemical pActivity 4.45
- RORC (RAR related orphan receptor C): biochemical pActivity 5.48
- DNAB: biochemical pActivity 5.07
- MAPT (microtubule associated protein tau): biochemical pActivity 5.45
- MAPK1 (mitogen-activated protein kinase 1): biochemical pActivity 4.4
- NPSR1 (neuropeptide S receptor 1): biochemical pActivity 4.9
- FFP: biochemical pActivity 5.15
- PAX8 (paired box 8): cellular pActivity 5.34
- APBA1 (amyloid beta precursor protein binding family A member 1): biochemical pActivity 5.3

Compound: TSPC
